Breast_Rozenchan09_9genes
Homo sapiens, GeneSigDB

Source paper: PMID 19530251, 19530251_suppinfo81

Genes (7):
- CCN2 (cellular communication network factor 2)
- LBH (LBH regulator of Wnt signaling pathway)
- MKRN2 (makorin ring finger protein 2)
- PLOD2 (procollagen-lysine,2-oxoglutarate 5-dioxygenase 2)
- TACC2 (transforming acidic coiled-coil containing protein 2)
- TPM2 (tropomyosin 2)
- TSPAN5 (tetraspanin 5)
